NAB2 (NGFI-A binding protein 2)
Homo sapiens, TransmiR v3, ChIP-seq

Level 1: binding at a predicted promoter (9):
hsa-mir-17 hsa-mir-10398 hsa-mir-12136 hsa-mir-6716 hsa-mir-92a-1 hsa-mir-19a hsa-mir-20a hsa-mir-18a hsa-mir-19b-1

Level 2: binding at a promoter supported by high-throughput data (8):
hsa-mir-2861 hsa-mir-378d-2 hsa-mir-3960 hsa-mir-4485 hsa-mir-4669 hsa-mir-548n hsa-mir-612 hsa-mir-6892
